Organism: Schizosaccharomyces pombe
Source: Gene Ontology annotations
Aspect: cellular component
Evidence codes: EXP inferred from experiment

Shown not to apply (2):
- ceg1 (mRNA guanylyltransferase Ceg1): part of, EXP PMID:12455993
- pct1 (RNA 5'-triphosphatase): part of, EXP PMID:12455993

GO term: mRNA capping enzyme complex
A protein complex that consists of an RNA 5' triphosphatase and a guanyl transferase (Cet1p and Ceg1p in S. cerevisiae; Pct1 and Ceg1 in S. pombe) and is involved in mRNA capping.
Identifier: GO:0031533
Parent terms: is a nuclear protein-containing complex
